Organism: Xenopus tropicalis
Source: Gene Ontology annotations
Aspect: molecular function
Evidence codes: IBA biological aspect of ancestor; IEA electronic annotation

Genes annotated directly (1):
- fpgs: enables, IEA; IBA

GO term: tetrahydrofolylpolyglutamate synthase activity
Catalysis of the reaction: ATP + tetrahydrofolyl-(Glu)(n) + L-glutamate = ADP + phosphate + tetrahydrofolyl-(Glu)(n+1).
Identifier: GO:0004326
Synonyms: folylpolyglutamate synthase activity
Parent terms: is a acid-amino acid ligase activity
